# neurodevelopmental disorder with hypotonia and speech delay

Organism: Rattus norvegicus
Source: Alliance of Genome Resources disease annotations
Evidence codes: IEA electronic annotation

A syndrome characterized by global developmental delay, impaired intellectual development with poor or absent speech, and fine and gross motor delay that has material basis in heterozygous or compound heterozygous mutation in the EIF4A2 gene on chromosome 3q27.3.

Associated genes (1):
- Eif4a2 (eukaryotic translation initiation factor 4A2): implicated via orthology, IEA based on EIF4A2 (Hsa)

Identifier: DOID:0070512
Synonyms: NEDHSS; NEURODEVELOPMENTAL DISORDER WITH HYPOTONIA AND SPEECH DELAY, WITH OR WITHOUT SEIZURES
Parent terms: is a autosomal genetic disease; is a epilepsy; is a syndrome; is a Neurodevelopmental Disorders
